Fos transcription factor family (FOS)
Homo sapiens, HGNC gene groups

Identifier: HGNC group 1256
Parent terms: subgroup of AP-1 transcription factor subunits

Members (4):
FOSL1 FOS FOSL2 FOSB
